membrane depolarization during SA node cell action potential
Gallus gallus, Gene Ontology annotations

The process in which SA node cardiac muscle cell membrane potential changes in the depolarizing direction from the negative resting potential towards the positive membrane potential that will be the peak of the action potential.

Identifier: GO:0086046
Synonyms: membrane depolarization involved in regulation of SA node cardiac muscle cell action potential; membrane depolarization involved in regulation of SAN cardiac muscle cell action potential; membrane depolarization involved in regulation of sinoatrial node cardiac muscle cell action potential
Parent terms: is a membrane depolarization during cardiac muscle cell action potential; part of SA node cell action potential
Aspect: biological process
Evidence codes: IEA electronic annotation

Genes annotated directly (2):
- CACNA1D (calcium voltage-gated channel subunit alpha1 D): involved in, IEA
- HCN4 (hyperpolarization activated cyclic nucleotide gated potassium channel 4): involved in, IEA
